Disease: developmental and epileptic encephalopathy 97
Species: Mus musculus
Database: Alliance of Genome Resources disease annotations
Description: A developmental and epileptic encephalopathy characterized by onset of seizures in the first months of life that has material basis in heterozygous mutation in the CELF2 gene on chromosome 10p14.
Identifier: DOID:0070383
Synonyms: DEE97; early infantile epileptic encephalopathy 97
Parent terms: is a autosomal dominant disease; is a developmental and epileptic encephalopathy
Evidence codes: IEA electronic annotation

Associated genes (1):
- Celf2 (CUGBP, Elav-like family member 2): implicated via orthology, IEA based on CELF2 (Hsa)
